# Kindler syndrome

Organism: Mus musculus
Source: Rat Genome Database disease ontology annotations
Evidence codes: IAGP association of genotype and phenotype; ISO sequence orthology

A skin disease characterized by congenital blistering, skin atrophy, photosensitivity, skin fragility, and scaling.

Genes annotated directly (1):
- Fermt1 (fermitin family member 1): IAGP from MouseDO; ISO from CTD; ISO from OMIM; 1 more

Identifier: DOID:0060472
Synonyms: Bullous acrokeratotic poikiloderma of kindler and weary; Congenital bullous poikiloderma; FERMT1-RELATED CONDITION; FERMT1-RELATED DISORDERS; hereditary acrokeratotic poikiloderma of Kindler-Weary; Kindler's syndrome
Parent terms: is a epidermolysis bullosa; is a photosensitivity disease; is a periodontal disease; is a Blister
